recurrent cutaneous abscess formation
Homo sapiens, Harmonizome dataset HPO Gene-Disease Associations

An increased susceptibility to cutaneous abscess formation, as manifested by a medical history of recurrent cutaneous abscesses. (Human Phenotype Ontology, HP_0100838)

Link: http://compbio.charite.de/hpoweb/showterm?id=HP:0100838
Set type: phenotype
Association: gene-phenotype associations by mapping disease genes to disease phenotypes
Measurement: association by data aggregation

Genes (7):
LYST, PSTPIP1, PSEN1, PSENEN, IL10RA, BTK, MNX1
